# ZCCHC7

Organism: Homo sapiens
Source: miEAA, miRTarBase mature

microRNAs (1):
- hsa-miR-365a-3p
